# Leukocytes, Brain

Organism: Homo sapiens
Source: singleCellBase
Tissue: Brain

Markers, PMID 31316211 (1):
PTPRC

Papers: Neuronal vulnerability and multilineage diversity in multiple sclerosis
